GLMN (Homo sapiens): relations recorded in MSigDB transcription factor motif sets

GLMN has its expression controlled by GATA1; HOXA4; SP1.